# post-translational protein targeting to endoplasmic reticulum membrane

Organism: Macaca mulatta
Source: Gene Ontology annotations
Aspect: biological process
Evidence codes: IBA biological aspect of ancestor; IEA electronic annotation

The targeting of proteins to a membrane that occurs after their translation. Some secretory proteins exhibit posttranslational transport into the endoplasmic reticulum (ER) lumen: they are synthesized in their entirety on free cytosolic ribosomes and then released into the cytosol, where they are bound by chaperones which keep them in an unfolded state, and subsequently are translocated across the ER membrane.

Genes annotated directly (7):
- BAG6 (BAG cochaperone 6): involved in, IEA
- CHMP4B (charged multivesicular body protein 4B): involved in, IEA
- GET4 (guided entry of tail-anchored proteins factor 4): involved in, IEA
- SEC63 (SEC63 homolog, protein translocation regulator): involved in, IEA; IBA
- SGTA (small glutamine rich tetratricopeptide repeat co-chaperone alpha): involved in, IBA
- SGTB (small glutamine rich tetratricopeptide repeat co-chaperone beta): involved in, IBA
- UBL4A (ubiquitin like 4A): involved in, IEA; IBA

Further genes annotated to more specific terms (5):
SEC61G, SEC61A1, HSPA5, SEC61B, SEC62

Identifier: GO:0006620
Synonyms: posttranslational endoplasmic reticulum membrane targeting; posttranslational endoplasmic reticulum protein-membrane targeting; posttranslational protein endoplasmic reticulum membrane targeting; posttranslational protein targeting to endoplasmic reticulum membrane; posttranslational protein targeting to ER membrane; SRP-independent endoplasmic reticulum protein-membrane targeting
Parent terms: is a protein targeting to membrane; is a protein targeting to ER
Child terms with annotated genes: post-translational protein targeting to membrane, translocation (6)
